Cell type: Tanycyte, Brain
Species: Mus musculus
Database: CellMarker 2.0
Cell Ontology: CL:0002085
Papers: Interleukin-6 actions in the hypothalamus protects against obesity and is involved in the regulation of neurogenesis. Journal of neuroinflammation 2021 (PMID 34465367) | Single nuclei RNA sequencing of the rat AP and NTS following GDF15 treatment. Molecular metabolism 2021 (PMID 34942400)
Tissue: Brain
Condition: normal

Marker genes (2):
- Gfap (glial fibrillary acidic protein): experiment (PMID 34465367)
- Vim (vimentin): experiment (PMID 34942400)
